Organism: Mus musculus
Source: Alliance of Genome Resources curated wild-type expression
Aspect: anatomical structure

Genes expressed here (9):
- Aplnr (apelin receptor): (TS15, RNA in situ) PMID:10473142
- Ephb4 (Eph receptor B4): (TS16, knock-in reporter) PMID:10518221
- Ets1 (Ets proto-oncogene 1, transcription factor): (TS18, RNA in situ) PMID:8179996
- Flt4 (FMS-like tyrosine kinase 4): (TS13, RNA in situ) PMID:7724599
- Kdr (kinase insert domain protein receptor): (TS15, RNA in situ) PMID:10473142
- Nrp2 (neuropilin 2): (TS15, immunohistochemistry) PMID:19386662
- Ociad1 (OCIA domain containing 1): (TS15, RNA in situ) PMID:12889067
- Pecam1 (platelet/endothelial cell adhesion molecule 1): (TS13, immunohistochemistry) PMID:10207135
- Pitx2 (paired-like homeodomain transcription factor 2): (TS20, immunohistochemistry) PMID:10822271

Structure: posterior cardinal vein
Identifier: EMAPA:16357
Parent terms: part of cardinal vein
